alkane 1-monooxygenase activity
Macaca mulatta, Gene Ontology annotations

Catalysis of the reaction: octane + reduced rubredoxin + O2 = 1-octanol + oxidized rubredoxin + H2O.

Identifier: GO:0018685
Synonyms: alkane 1-hydroxylase activity
Parent terms: is a oxidoreductase activity, acting on paired donors, with incorporation or reduction of molecular oxygen, reduced iron-sulfur protein as one donor, and incorporation of one atom of oxygen
Aspect: molecular function
Evidence codes: IBA biological aspect of ancestor; ISS sequence or structural similarity

Genes annotated directly (3):
- CYP4F11 (cytochrome P450 family 4 subfamily F member 11): enables, ISS
- CYP4A11 (cytochrome P450 family 4 subfamily A member 11): enables, IBA
- CYP4A45 (cytochrome P450 family 4 subfamily A member 45): enables, IBA
